maintenance of protein location in cell
Rattus norvegicus, Gene Ontology annotations

Any process in which a protein is maintained in a specific location within, or in the membrane of, a cell, and is prevented from moving elsewhere.

Identifier: GO:0032507
Parent terms: is a maintenance of protein location; is a maintenance of location in cell
Child terms with annotated genes: maintenance of protein location in mast cell secretory granule (1); maintenance of protein location in T cell secretory granule (1); protein retention in Golgi apparatus (3); maintenance of protein localization in organelle (46); maintenance of protein location in membrane (3); maintenance of protein localization at cell tip (1)
Aspect: biological process
Evidence codes: IEA electronic annotation; IMP mutant phenotype; ISO sequence orthology

Genes annotated directly (7):
- Cd4 (Cd4 molecule): acts upstream of or within, ISO
- Cav1 (caveolin 1): involved in, IMP PMID:18162583
- Rit2 (Ras-like without CAAX 2): involved in, IEA; ISO
- Dbn1 (drebrin 1): acts upstream of or within, ISO
- Ank3 (ankyrin 3): involved in, IMP PMID:27098687
- Mprip (myosin phosphatase Rho interacting protein): involved in, IMP PMID:17661354
- Mdfi (MyoD family inhibitor): involved in, ISO

Further genes annotated to more specific terms (53):
- Akt1 (AKT serine/threonine kinase 1)
- Bard1 (BRCA1 associated RING domain 1)
- LOC120102490 (insulin-induced gene 1 protein-like)
- Park7 (Parkinsonism associated deglycase)
- Pink1 (PTEN induced kinase 1)
- Kdelr2 (KDEL endoplasmic reticulum protein retention receptor 2)
- Rer1 (retention in endoplasmic reticulum sorting receptor 1)
- Insig2 (insulin induced gene 2)
- Frey1 (Frey regulator of sperm-oocyte fusion 1)
- Sun2 (Sad1 and UNC84 domain containing 2)
- Skp1 (S-phase kinase-associated protein 1)
- Taf3 (TATA-box binding protein associated factor 3)
- Fkrp (fukutin related protein)
- Sp100 (SP100 nuclear body protein)
- Grk2 (G protein-coupled receptor kinase 2)
- Gja1 (gap junction protein, alpha 1)
- Pml (PML nuclear body scaffold)
- Taf8 (TATA-box binding protein associated factor 8)
- Tmed2 (transmembrane p24 trafficking protein 2)
- Golph3 (golgi phosphoprotein 3)
- Os9 (OS9, endoplasmic reticulum lectin)
- Kdelr1 (KDEL endoplasmic reticulum protein retention receptor 1)
- Hk2 (hexokinase 2)
- Hdac3 (histone deacetylase 3)
- Sorl1 (sortilin related receptor 1)
- Hk1 (hexokinase 1)
- Erlec1 (endoplasmic reticulum lectin 1)
- Bbs4 (Bardet-Biedl syndrome 4)
- Ccdc88a (coiled-coil and HOOK domain protein 88A)
- Arl2bp (ARF like GTPase 2 binding protein)
- Pgr (progesterone receptor)
- Topors (TOP1 binding arginine/serine rich protein, E3 ubiquitin ligase)
- Rangap1 (RAN GTPase activating protein 1)
- Fam76b (family with sequence similarity 76, member B)
- Morc3 (MORC family CW-type zinc finger 3)
- Kdelr3 (KDEL endoplasmic reticulum protein retention receptor 3)
- Grik5 (glutamate ionotropic receptor kainate type subunit 5)
- Pkp2 (plakophilin 2)
- Arl2 (ARF like GTPase 2)
- Srgn (serglycin)
- Sun1 (Sad1 and UNC84 domain containing 1)
- Supt7l (SPT7 like, STAGA complex subunit gamma)
- Hspa5 (heat shock protein family A (Hsp70) member 5)
- Adcy6 (adenylate cyclase 6)
- Syne1 (spectrin repeat containing nuclear envelope protein 1)
- Cdk5 (cyclin-dependent kinase 5)
- Hnrnpu (heterogeneous nuclear ribonucleoprotein U)
- Nr5a1 (nuclear receptor subfamily 5, group A, member 1)
- Cog7 (component of oligomeric golgi complex 7)
- Sufu (SUFU negative regulator of hedgehog signaling)
- Txn1 (thioredoxin 1)
- Tspo (translocator protein)
- Insig1 (insulin induced gene 1)
